Cell type: CD4 T cell memory, bonemarrow pelvis
Species: Homo sapiens
Database: Human Reference Atlas ASCT+B tables
Located in: Bone marrow
Organ: bonemarrow pelvis

Gene markers (18):
- ANXA2 (annexin A2)
- CD3D (CD3 delta subunit of T-cell receptor complex)
- CRIP1 (cysteine rich protein 1)
- IFI6 (interferon alpha inducible protein 6)
- IL2 (interleukin 2)
- IL4R (interleukin 4 receptor)
- LGALS3 (galectin 3)
- MAL (mal, T cell differentiation protein (MAL blood group))
- NME1 (NME/NM23 nucleoside diphosphate kinase 1)
- ODC1 (ornithine decarboxylase 1)
- PDZD8 (PDZ domain containing 8)
- PSAT1 (phosphoserine aminotransferase 1)
- PYCR1 (pyrroline-5-carboxylate reductase 1)
- SOCS1 (suppressor of cytokine signaling 1)
- STAT1 (signal transducer and activator of transcription 1)
- TNF (tumor necrosis factor)
- TRAC (T cell receptor alpha constant)
- WARS1 (tryptophanyl-tRNA synthetase 1)

Protein markers (6):
CCR7- CD3+ CD4+ CD45RA+ CD45RA- CD8-
